Organism: Homo sapiens
Source: Harmonizome dataset Reactome Pathways 2014
Set type: pathway

Genes (78):
NCOA2, NCOA1, ADH4, CYP2A6, CYP2E1, PTGIS, TBXAS1, CYP4F2, CYP26B1, CYP4A11, FMO1, CYP2S1, MAOA, CYP7A1, CYP2J2, CYP11A1, CYP4F3, PTGS1, FDX2, CYP3A7, CYP2F1, POMC, ADH7, CYP4F8, CYP2C9,
CYP27B1, MAOB, CYP17A1, CYP4B1, CYP4F22, SMOX, CYP7B1, CYP2W1, ALDH1A1, FMO3, CYP27A1, CYP21A2, RXRA, ALDH2, CYP4A22, CYP8B1, CYP2B6, NR1H4, CYP2R1, CYP3A4, CYP2C8, CYP19A1, CYP46A1, CYP51A1, CYP1A2,
FDX1, ADH1A, CYP4F11, ADH1B, PAOX, CYP2U1, ACSS2, CYP3A5, CYP2A7, ADH1C, CYP1B1, FMO2, CYP2D6, CYP26C1, CYP39A1, FDXR, CYP1A1, ADH6, CYP2C19, ACSS1, CYP24A1, CYP2C18, CYP26A1, CYP4F12, CYP3A43,
CYP11B1, CYP11B2, CYP2A13

Set: Phase 1 - Functionalization of compounds
Link: http://www.reactome.org/PathwayBrowser/#/R-HSA-211945
